Disease: hypokalemia
Species: Saccharomyces cerevisiae S288C
Database: Alliance of Genome Resources disease annotations
Description: Abnormally low potassium concentration in the blood. It may result from potassium loss by renal secretion or by the gastrointestinal route, as by vomiting or diarrhea. It may be manifested clinically by neuromuscular disorders ranging from weakness to paralysis, by electrocardiographic abnormalities (depression of the T wave and elevation of the U wave), by renal disease, and by gastrointestinal disorders. (Dorland, 27th ed)
Identifier: DOID:4500
Synonyms: hypokalemias; hypopotassemia; hypopotassemias; potassium deficiency disorder
Parent terms: is a mineral metabolism disease; is a Water-Electrolyte Imbalance
Evidence codes: IEA electronic annotation

Associated genes (4):
- ARA1 (D-arabinose 1-dehydrogenase (NAD(P)(+)) ARA1): marker via orthology, IEA based on Akr1b1 (Rno)
- GCY1 (glycerol 2-dehydrogenase (NADP(+)) GCY1): marker via orthology, IEA based on Akr1b1 (Rno)
- MEP2 (ammonium permease MEP2): marker via orthology, IEA based on Rhcg (Rno)
- YPR1 (trifunctional aldehyde reductase/carbonyl reductase (NADPH)/glucose 1-dehydrogenase (NADP(+)) YPR1): marker via orthology, IEA based on Akr1b1 (Rno)
